Organism: Macaca mulatta
Source: Gene Ontology annotations
Aspect: molecular function
Evidence codes: IEA electronic annotation

Genes annotated directly (3):
- IP6K1 (inositol hexakisphosphate kinase 1): enables, IEA
- IP6K2 (inositol hexakisphosphate kinase 2): enables, IEA
- IP6K3 (inositol hexakisphosphate kinase 3): enables, IEA

GO term: diphosphoinositol tetrakisphosphate kinase activity
Catalysis of the reaction: ATP + diphospho-1D-myo-inositol tetrakisphosphate = ADP + bis(diphospho)-1D-myo-inositol trisphosphate.
Identifier: GO:0052839
Synonyms: inositol diphosphate tetrakisphosphate kinase activity; PP-IP4 kinase activity
Parent terms: is a phosphotransferase activity, alcohol group as acceptor; is a inositol phosphate kinase activity
